GO term: myeloid cell differentiation
Species: Xenopus laevis
Database: Gene Ontology annotations
Description: The process in which a relatively unspecialized myeloid precursor cell acquires the specialized features of any cell of the myeloid leukocyte, megakaryocyte, thrombocyte, or erythrocyte lineages.
Identifier: GO:0030099
Parent terms: is a cell differentiation; part of hemopoiesis
Child terms with annotated genes: myeloid leukocyte differentiation (2); erythrocyte differentiation (10); megakaryocyte differentiation (1); myeloid cell development (2)
Aspect: biological process
Evidence codes: IEA electronic annotation

Genes annotated directly (2):
- zfpm1.S (zinc finger protein, FOG family member 1 S homeolog): acts upstream of or within, IEA
- zfpm1.L (zinc finger protein, FOG family member 1 L homeolog): acts upstream of or within, IEA

Further genes annotated to more specific terms (12):
lmo2.S, uba5.S, nemp1.S, jagn1.L, lyn.L, batf.L, nemp1.L, flvcr1.S, flvcr1.L, epor.L, gata1.L, tal1.S
